Phenotype: Moderate hypermetropia
Species: Homo sapiens
Database: Human Phenotype Ontology gene annotations
Description: A form of hypermetropia with more than +2.00 diopters but not more than +5.00 diopters.
Identifier: HP:0031729
Synonyms: Moderate hyperopia
Parent terms: is a Hypermetropia

Genes with this phenotype in their diseases (4):
- AHR (aryl hydrocarbon receptor): foveal hypoplasia 3 (OMIM:620958, 1/3)
- BLOC1S3 (biogenesis of lysosomal organelles complex 1 subunit 3): Hermansky-Pudlak syndrome 8 (OMIM:614077, 1/6)
- NOTCH3 (notch receptor 3): autosomal recessive cerebral arteriopathy with subcortical infarcts and leukoencephalopathy 1 (OMIM:621295, 1/1)
- SYNE1 (spectrin repeat containing nuclear envelope protein 1): Autosomal recessive myogenic arthrogryposis multiplex congenita (ORPHA:319332, occasional)
